# mitochondrial complex V (ATP synthase) deficiency nuclear type 4

Organism: Xenopus tropicalis
Source: Alliance of Genome Resources disease annotations
Evidence codes: IEA electronic annotation

A mitochondrial complex V (ATP synthase) deficiency that has material basis in mutation in the ATP5F1A gene on chromosome 18q21.1.

Associated genes (1):
- atp5f1a (ATP synthase F1 subunit alpha): implicated via orthology, IEA based on atp5f1a (Dre)

Identifier: DOID:0060333
Synonyms: MC5DN4; mitochondrial complex V (ATP synthase) deficiency, ATP5A1 type; mitochondrial complex V (ATP synthase) deficiency, encephalopathic, ATP5A1 type
Parent terms: is a mitochondrial complex V (ATP synthase) deficiency
Child terms with annotated genes: mitochondrial complex V (ATP synthase) deficiency nuclear type 4A (1); mitochondrial complex V (ATP synthase) deficiency nuclear type 4B (1)
